# PMC10336256-BLOODA ADV-2022-009521-mmc1.pdf-18-MAP3K1 MAP3K1

Organism: Homo sapiens
Source: Enrichr library Rummagene kinases
Set type: gene sets mined from supplementary tables of open-access papers
Resource: https://rummagene.com/

Genes (27):
- MEN1 (menin 1)
- MGA (MAX dimerization protein MGA)
- MET (MET proto-oncogene, receptor tyrosine kinase)
- MLH1 (mutL homolog 1)
- BORCS8-MEF2B (BORCS8-MEF2B readthrough)
- MRE11 (MRE11 double strand break repair nuclease)
- MEF2B (myocyte enhancer factor 2B)
- MAPK1 (mitogen-activated protein kinase 1)
- MSH2 (mutS homolog 2)
- MPL (MPL proto-oncogene, thrombopoietin receptor)
- MSH6 (mutS homolog 6)
- MUTYH (mutY DNA glycosylase)
- MAP3K2 (mitogen-activated protein kinase kinase kinase 2)
- MCL1 (MCL1 apoptosis regulator, BCL2 family member)
- MTOR (mechanistic target of rapamycin kinase)
- MYB (MYB proto-oncogene, transcription factor)
- MDM2 (MDM2 proto-oncogene)
- MITF (melanocyte inducing transcription factor)
- MLH3 (mutL homolog 3)
- MED12 (mediator complex subunit 12)
- MGMT (O-6-methylguanine-DNA methyltransferase)
- MSH3 (mutS homolog 3)
- MDM4 (MDM4 regulator of p53)
- MAP3K9 (mitogen-activated protein kinase kinase kinase 9)
- MYBL1 (MYB proto-oncogene like 1)
- MAP3K5 (mitogen-activated protein kinase kinase kinase 5)
- MAP3K7 (mitogen-activated protein kinase kinase kinase 7)

Study: PMC10336256
